Benzonatate
Homo sapiens, DSigDB

Evidence: approved drug, PubChem bioassay activity

Targets (1):
- AR (androgen receptor): AR Potency (uM) 12.7448 uM
